Hairy cell leukemia
Homo sapiens, Enrichr library Rare Diseases AutoRIF ARCHS4 Predictions

Set type: genes associated with a disease
Resource: https://amp.pharm.mssm.edu/geneshot/

Genes (200):
CTSS, CDC42SE1, ICAM3, TMC6, HCLS1, JAK3, SYK, CD4, EFHD2, NCF2, LCP2, TRAF1, IL4R, DENND4B, MSN, MX2, IL10RA, TICAM1, OSCAR, NCKAP1L, STAT5A, TLN1, PILRA, ARHGAP30, ARHGEF1,
GRK2, ITGAX, MAPKAPK2, SHKBP1, STAT6, RNF19B, NRROS, ADAM8, IKZF1, ADGRE5, NCF1C, FGR, GRN, NFKB1, SBNO2, ARRB2, TNFRSF14, TYMP, PPP6R1, MPEG1, PTK2B, CD37, HLA-DRB1, ADORA2A, NOD2,
NCF1B, HCK, ARHGAP4, APOBR, PIK3AP1, RAPGEF1, LILRB3, PIK3CD, RASGRP2, LYN, NFAM1, DENND1C, LRRC25, SELPLG, CYTH4, TRIM25, DOCK8, LILRB2, PLEKHO1, MAN2B1, HLA-A, CSK, TMC8, PRKCD, AOAH,
STK40, FMNL1, VASP, TMEM127, FGD3, PPM1M, SIPA1, ELF4, CORO1A, TLR8, ARHGAP45, LAPTM5, ELL, LRCH4, DPEP2, FBRS, VAV1, GMIP, STX11, RAC2, TGFB1, MYO9B, RPS6KA1, VSIR, EML3,
STXBP2, CCDC88B, NLRC5, CYTH1, TYK2, NCF4, RHOG, EHD1, TFEB, ARHGAP25, RASSF5, NCF1, LCP1, ADCY7, RELT, THEMIS2, MYO1F, OGFR, TNFRSF1B, RUNX3, LGALS9, GRK6, RELB, PPP1R18, ARHGAP27,
IRF1, AKNA, ANXA11, TLR2, SLC15A3, WIPF1, NINJ1, PTPN6, ARHGEF2, SMAP2, DOCK2, TNIP1, MOB3A, IRF5, RAB35, UNC93B1, GNAI2, SQOR, CORO7, PSD4, PARP10, NFKB2, CD48, SIGLEC9, AP5B1,
ATP2A3, SPI1, COTL1, TAP1, PIK3R5, CSF2RB, WAS, LITAF, BCL3, CD53, UNC13D, TCIRG1, MYO1G, GBP2, EVI2B, MGAT1, APBB1IP, RASAL3, RIN3, RNF166, KLF13, CRTC2, PLCB2, FERMT3, CCR1,
IL17RA, HLA-E, PARVG, ALOX5, LILRB1, ZC3H12A, SUN2, CYBA, PLEKHO2, NBEAL2, ARAP1, DOK3, ARHGAP9, EHBP1L1, GPSM3, SEPTIN9, SH3BP1, MYD88, ARPC1B, HLA-B, SASH3, NADK, CHST11, LSP1, TNFAIP2
